histone H3R2 methyltransferase activity
Sus scrofa, Gene Ontology annotations

Catalysis of the reaction: S-adenosyl-L-methionine + (histone H3)-arginine (position 2) = S-adenosyl-L-homocysteine + (histone H3)-N-methyl-arginine (position 2). This reaction is the addition of a methyl group to the arginine residue at position 2 of histone H3.

Identifier: GO:0070611
Synonyms: histone H3R2 arginine methyltransferase activity; histone methylase activity (H3-R2 specific); histone methyltransferase activity (H3-R2 specific); histone-arginine N-methyltransferase activity (H3-R2 specific); histone-H3R2 methyltransferase activity
Parent terms: is a protein-arginine N-methyltransferase activity; is a histone H3 methyltransferase activity
Aspect: molecular function
Evidence codes: IBA biological aspect of ancestor; IEA electronic annotation

Genes annotated directly (3):
- CARM1 (coactivator associated arginine methyltransferase 1): enables, IBA
- LOC106509183 (histone-arginine methyltransferase CARM1-like): enables, IBA
- PRMT6 (protein arginine methyltransferase 6): enables, IEA
